Organism: Drosophila melanogaster
Source: Gene Ontology annotations
Aspect: biological process
Evidence codes: IGI genetic interaction; IMP mutant phenotype; NAS non-traceable author statement

Genes annotated directly (3):
- Z600 (Z600): involved in, IGI with stg PMID:10850494; IMP PMID:12919679; NAS PMID:14517537
- ase (asense): involved in, IMP PMID:10660675
- trbl (tribbles): involved in, IGI with stg PMID:10850494; IMP PMID:10850494

Further genes annotated to more specific terms (12):
- Spindly (spindly)
- Zwilch (zwilch)
- rod (rough deal)
- Mgtor (Megator)
- Zw10 (Zeste-white 10)
- mad2 (mad2)
- Chro (Chromator)
- Mps1 (Monopolar spindle 1)
- BubR1 (Bub1-related kinase)
- Bub3 (Bub3)
- Mad1 (Mitotic arrest-deficient 1)
- Bub1 (Bub1 kinase)

GO term: negative regulation of mitotic nuclear division
Any process that stops, prevents or reduces the rate or extent of mitosis. Mitosis is the division of the eukaryotic cell nucleus to produce two daughter nuclei that, usually, contain the identical chromosome complement to their mother.
Identifier: GO:0045839
Synonyms: down regulation of mitosis; down-regulation of mitosis; downregulation of mitosis; negative regulation of mitosis
Parent terms: is a regulation of mitotic nuclear division; is a negative regulation of cell cycle process; is a negative regulation of mitotic cell cycle; is a negative regulation of nuclear division
Regulates: negatively regulates mitotic nuclear division
Child terms with annotated genes: negative regulation of mitotic metaphase/anaphase transition (12)
